# gastrointestinal cancer cell

Organism: Homo sapiens
Source: Harmonizome dataset TISSUES Text-mining Tissue Protein Expression Evidence Scores
Set type: tissue
Association: protein-tissue associations from automated text-mining of biomedical literature
Measurement: association by text-mining

Genes (1642):
TP53, BAX, CALCOCO2, CASP3, CDKN1A, TYMS, AKT1, CCND1, PTGS2, CDH1, TNFSF10, BIRC5, BCL2L1, CA7, CASP8, CASP9, EGFR, HNF4A, HRAS, KRAS, CD44, PARP1, NRAS, MMP7, TOP1,
HDAC9, JUN, ANXA5, SRC, PDK1, CCNB1, CDK4, MUC2, CDK2, XIAP, PROM1, ABCB1, VDR, MMP2, CHEK1, MMP9, FN1, TNFRSF10B, SELE, MTOR, CDX2, RNF220, NME9, IGF1R, FASLG,
TGFB1, GAST, CTNNB1, APC, CHGA, PPARG, NQO1, STAT3, PCNA, DNMT1, ZBTB10, CDC25C, HIF1A, AIFM1, KIT, CDKN1B, CEACAM5, HDAC1, HSP90AA1, PLAU, PDCD4, SPACA5, VEGFA, AXIN1, MLH1,
ST6GAL1, GDF15, MDM2, GSK3B, SMAD4, TNF, IGF1, DIABLO, PTEN, XAF1, H2AX, PDGFRA, ABCG2, KLF4, ODC1, LGALS3, CDX1, PXN, FADD, BIRC2, TYMP, RAC1, MAPK8, MAPK3, BBC3,
H3-7, CASP7, H3-3B, H3-3A, ERBB2, ATM, RAC3, CBS, MUC1, MET, LGR5, DDIT3, GSTA1, BCL2, SIAH1, MIR21, ZEB1, ZHX2, DNMT3B, CCKBR, PIK3CA, CAV1, LEF1, GSTA4, GSTA2,
KRT23, CDC25A, CDK1, GSTA3, HDAC3, NTS, BECN1, MIR145, ERBB3, EPCAM, ABCC3, TNFRSF10A, METAP1D, AXIN2, CDKN2A, HSPA4, CASP2, KRT20, CSK, ELAVL1, BCL2L11, EIF2AK3, GPR15LG, ALPP, NFKBIA,
SI, ALPG, CEACAM6, AREG, IFNA1, CDK6, IL1B, MAPK14, ATF3, ALPL, DNTT, HDAC2, DKK4, FOS, ITGB4, CRYZ, ICAM1, GLB1, CDHR2, BIRC7, NOX1, FOSL1, TNFRSF10D, ASCL1, PRDX5,
GPA33, FUT6, MS4A12, CXCL8, VIP, DPP4, UBXN2A, ENPP7, ESR2, PRKDC, STAT1, ARHGAP11A, DPYD, GLI1, USP46, E2F4, LGALS7, KDM1A, TERT, IL2, SP1, TMEM147, APAF1, CHRM3, RPS6KA4,
SDC2, BNIP3, ALOX5, HAS3, BIRC3, IGFBP4, GRP, RPS6KB1, SST, GSTP1, MUC5B, ALPI, CLDN7, PAK4, KLF5, TRAP1, MSH2, IGHV3-30, PLK1, CTU1, CAT, B4GALNT3, GCG, FUT3, ZNF143,
ANAPC10, CEACAM1, HPSE, DHFR, UPRT, RCC2, CASR, XPO1, NR1I2, USP7, HGF, SAT1, CLDN1, UVRAG, GPR137, GADD45A, CDC42, F2RL1, WNT3A, ESR1, PHLPP1, ST3GAL1, PCSK1, MGAT5, RNF43,
DACH1, PTGER4, TIAM1, TNFRSF1A, EGR1, ISCU, IGFBP6, SREK1IP1, MUC3A, SPHK1, ATG5, ETS1, URI1, C19orf48P, CXCR4, IL6, KDM4D, XBP1, INS, CTSB, FLT1, CTNND1, SLC44A4, GLI2, IL32,
PPARA, PTPN11, DYRK1B, SKP2, MYC, TIMP1, ITGA2, FZD7, CASP6, DIXDC1, AKR1B10, FGF2, UGT1A10, NOXA1, MAP1LC3B, GRPR, AURKA, S100A4, CLEC19A, PLG, ATG7, MIR22, SLC35A2, PMS1, SPRY2,
CASP10, KDR, IER5L, ALB, NXPE4, TIMP2, CARD17P, DESI2, TFF3, AKR1B1, JUND, CXCL12, NOTCH1, YBX1, HAS2, CTTN, SESN2, CFLAR, KRT18, EZH2, LOX, CDC23, KLK6, AURKB, RHOB,
CST1, TBX1, NR1H4, BSG, SELENOF, STAT6, EIF4E, FUT2, SELP, IQGAP1, PLAAT2, ACTB, PTPN12, ITGB6, HBEGF, PRKN, CTNNA1, VCL, TSPAN8, IGF2, PAK1, SP3, PIGR, IRF1, TMPRSS4,
MUC13, CDCP1, FEM1B, KDM4C, NLK, SFN, SPHK2, RNF14, ERCC1, ACTG1, ADGRG4, FPGS, DKK1, HINT1, PLK2, ENDOG, IL4, FAM161B, GAPDH, TF, MAP4, UGT1A8, ANG, KLK14, TMSB4X,
SNAI2, METAP1, MRE11, SRSF3, MIR186, HDAC8, PPIL1, HMOX1, CYP27B1, HIPK2, PTPA, PPIG, KIAA0753, WEE1, VCAM1, SP4, TLE6, HMGN2, FSCN1, MFAP3L, CSE1L, ASTE1, UGT1A9, NFE2L2, LRATD1,
SLC25A26, JAK2, CLK4, UGT1A1, PPARD, TM7SF3, NEU3, MIR203A, KDM4B, YES1, ABCC1, RB1, CERS6, HMGCR, ELMO3, CST5, EIF3B, FAM133A, TGFBR2, CD4, EZR, YWHAE, ITGA9, SERPINB5, GART,
RBM3, CYP2W1, EPHB2, SOD2, ETV1, EIF4EBP1, CASP5, KCNG1, DECR1, TOP2B, CIP2A, HMGB1, ITGB1, CXCR2, PRRG1, LPAR2, CSN1S1, TAX1BP3, MIR17, SQSTM1, SNAI1, SUSD6, HLA-B, GUCA2A, TNS4,
SELL, MAPK9, MMP1, BCL9L, DCLK1, IL17C, HSP90B1, CCNB2, CSF2, CYP1A1, IGFBP3, OSGIN2, MVP, LEP, MIR31, UPP1, LGALS4, FASN, STC1, SDCBP2, RUNX3, CSGALNACT1, IFNB1, PTPN13, CEMIP,
COL18A1, CLDN4, SPANXB1, PTHLH, RPSA, VANGL1, DLC1, DNAH8, ZEB2, SEBOX, TGFB2, BMF, MED8, AKT2, GNAT3, RFFL, CSNK2A1, TM4SF5, DTL, GMDS, ANXA2, TENT4A, FURIN, ATP5IF1, COL12A1,
PHLPP2, CES2, CALM3, CALM2, CALM1, ITGA5, YPEL3, TYRO3, EIF3CL, PTPRD, IL26, LGALS3BP, GCSH, CCND3, PDRG1, H3-4, CREB1, HK2, PMS2, DPY19L1, IGFBP2, CHKA, TOP3A, MCRIP2, BCL9,
MRPS31, B3GAT2, CDH2, CASP4, HLA-A, JUP, CDC37, DDB2, RRM2B, ATF4, PKM, GGT1, BAK1, TRPV6, AHR, STMN1, ATF2, NEU4, NHERF2, MTSS1, MAN1A2, DNAJB8, ADAMTS19, SNW1, EIF2S1,
SRSF6, IL15, HBA1, MMP25, CENPW, CLIC1, TLR4, PPP2CA, CDK7, ENO2, ANO1, SART3, AK6, SLC51B, MAP2K4, FAM3D, TSPO, BTG3, GPR132, ISX, SPINK4, RPTOR, HBA2, S100P, ATR,
CELF2, VSIR, CRADD, PLAC8, RAP1GAP, BAG3, GPR176, SULT1C3, LGALS1, COX5B, TNIK, PRKD1, RBPMS2, TXN, SLC16A1, IL22RA1, PRKAR2B, SMAD2, RETREG1, LIN52, STYK1, MLF2, OLA1, KRT8, FBXW7,
DKK3, MACC1, JAK1, ENC1, HACD3, TJP1, LCT, HPD, REV3L, FAM3B, RHBDD1, UBE2S, RIPK1, SERPINA10, M6PR, TNFRSF25, NPM1, F2, FEN1, CTBP2, ARHGEF1, ITGB8, PPP1R1C, KCTD10, UHRF1,
CYP3A4, PTPN3, SIK1, DUSP6, RHOBTB1, MT1F, IRS1, CDC14B, GSTT2, DNMT3A, SPN, MAPK1, MED1, RARB, SH3PXD2B, BTRC, SLC2A1, FOXO4, PTGS1, NONO, TLE1, PDCD7, GSTT2B, B3GNT7, MUC15,
SMAD3, SRSF10, METAP2, EIF3C, ZNF44, HDGF, CILK1, MSH6, MAP3K20, GLI3, STARD13, ITGB7, ITPRID2, RAD51, DSC2, MIF, H4C3, H4C2, H4C1, H4C6, H4C5, H4C4, H4C12, H4C11, H4C9,
H4C8, CTHRC1, H4C15, H4C14, MAP2, CCNE2, BMI1, H4C13, BUB1B, H4C16, ETV4, MAT2A, PDGFRB, MAP2K1, PSMC6, PAGE5, RALY, THBS1, ADAM10, PFKFB3, EGLN1, DUSP11, PIP4K2B, MUC6, KEAP1,
GPX1, GPX2, DCN, HPGDS, GRK5, RABGAP1, LIN28B, ITGAV, LAMP1, PAOX, SOX2, SPANXA1, SPANXA2, UGT1A7, ITGAL, SYP, LRATD2, B3GALT1, CFTR, KREMEN2, CREB5, TAF1B, UGT1A5, KLK4, TMEM204,
PLAT, PRF1, BRAF, ING5, UGT1A4, SAMD8, FGF19, ATG10, XAGE2, ITGA6, EPHA2, CEACAM7, GUCY2C, SIRT1, VAV2, TEX15, KRT24, GPX4, CD55, EIF4H, PLK3, ZG16B, MSH3, WIF1, HDAC6,
DEFB104B, BCL2L15, PLD2, ITGB3BP, MCM10, TBPL1, WNT5A, NOB1, ATP7A, L1CAM, MAPT, FBXL3, GPBAR1, MNX1, DNAJC10, ZBTB4, DDIT4, FYN, CA11, USP11, MBTPS1, AGGF1, ADAMTS17, HYCC1, ROR2,
TEK, ATIC, HOXB9, GSTA5, RECK, NTN4, DHODH, HECA, USHBP1, RACK1, UGT1A3, CHSY1, H2BC26, H2BC18, RPS15A, TPH1, MBD4, H2BC9, PRKG2, RHBDF1, SPINK1, H2BC5, SIRT6, CDK8, STEAP2,
TCFL5, F3, PPID, SENP1, FUT7, IKBKB, ATOX1, H2BC1, SOX4, WNK2, SSTR2, IGFBP7, SLC51A, CYP24A1, TSC2, FJX1, OR51E1, ADORA3, SESN3, NANOG, CDT1, BAG1, FUT4, APCDD1, FGF1,
YY1, MIR19A, MIR346, ARHGEF28, DUSP14, OCLN, NPC1L1, NUAK1, ABCC2, MRPS7, SYNE1, UGT1A6, MX1, SRSF1, FMNL2, CHPF, TLR5, SLC15A1, CCL20, NTSR1, TFRC, SREBF2, TCF7L2, SLC22A1, NR1I3,
APOB, ABCC4, MGMT, SLCO2B1, GPLD1, SLC27A4, FTH1, SLC26A3, HEPH, CA9, SLC11A2, UBE2Q1, ANPEP, SLC36A1, FTL, HNF1A, UBE2Q2, MUC4, LTF, SLCO6A1, CDH17, UCK2, ACSL5, SLCO1B3, DEFB4A,
TLR2, B4GALNT2, RPUSD2, MIR221, ST14, LPA, SLC10A2, MYLK, ST3GAL3, RBP2, STX1A, PYY, SLC19A3, STX2, TJP2, TOLLIP, MYLK3, UCK1, UCKL1, ST8SIA2, AKAP12, SLC2A2, LRRC24, MIR32, ING3,
MTTP, PRODH, CXCL10, PCSK7, CYP1A2, KCNN4, CLDN3, CD24, TFF2, APOA1, RGS19, PCSK6, ADHFE1, TNFRSF12A, CCK, MUC17, TOB1, TXNRD1, PRDX1, NSMCE2, EDA2R, SLC2A5, ABCA1, FOLR1, GATA6,
CYBRD1, IL1A, SLC46A1, SLC5A6, CD79A, GSTM2, MARVELD2, SLCO1B1, RNGTT, MFGE8, ITPR2, RXRA, PBK, MMP10, LALBA, NOD2, RHAG, MIR192, KHSRP, TAP1, SLC39A4, TRIM41, TFF1, FGF7, NHERF1,
CD86, APOA4, FOXM1, FGFR2, SENP2, EDAR, ELANE, RELA, LRRC25, DUT, LGALS8, SLC40A1, ZNF703, GPX5, CLDN8, TCN2, HNF1B, LY96, HPGD, TAS2R38, FABP6, S100G, PCCA, BNIP3L, MUC12,
XRCC6, SMS, FABP2, SESN1, SNAP23, FRAT1, AKR1C1, TTYH2, CD82, NOXO1, SYMPK, NPR1, TFIP11, SELENOS, SCARB1, RNH1, SMUG1, PCSK9, THSD1, VEGFC, TNNI3, GLP2R, DR1, HAMP, LTBR,
STX3, NOS2, CBL, PHB2, CXADR, CEL, TJP3, SULT1A1, FCGRT, CCL2, TRMT9B, MIR133B, SLC6A6, SLFN12, HSPA9, PLS1, SLC9A3, TRIB1, FXYD3, C2orf68, SLC19A2, SULT1A4, TK1, NR3C1, SSUH2,
IFNGR1, XAGE1B, IL13, NFIB, DCK, SLC26A6, XCR1, APOC3, TGM2, MYO5B, PDCL2, UGT2B7, SLC30A5, LAP3, SAMD14, SLCO1A2, PTPN1, IRS2, CDH22, NKD2, CYP1B1, MYO18B, NFIA, C1GALT1, GUK1,
SOAT2, GPR35, CALB2, SLC5A11, UGT2B4, ABCC13, DTX1, NFIC, ILK, NFIX, SLC23A1, ABCG8, NDUFC2, CD320, CYP2D7, GPR119, FOLR2, MTDH, CAMP, CANX, PRAG1, CYP2D6, CBLIF, CGN, SARS1,
MT1G, ABCG5, RPL29, TOX, MYD88, SULT1A2, SLC60A2, MIR215, FBXO17, HSD11B2, OLFM4, GOT2, PI3, SLC10A3, TFB1M, ENSA, CLDN2, CYP2C19, SLC25A16, SNX1, CCNB1IP1, F11R, SULT1A3, CTSD, CHFR,
SLC16A5, ING1, CCNG2, IFNA2, CDC25B, PDZK1, FUT1, USF2, PTK2, EEA1, CYP2B6, ROCK1, SLC30A1, ACTA1, SLC39A1, SLC31A1, POR, CRB3, NHERF4, LASP1, FZD10, PKN1, HFE, TLR3, SUMF2,
ADRA2A, MGAM, LAMP2, NFKBIE, CHRDL1, ACTN4, HSPD1, ASCC3, SLC1A5, SLC34A2, CYP2C9, PLCB3, UMPS, CXCR1, MAN1A1, CD58, RNF125, MEP1A, SLC16A4, HDAC11, MELK, TFB2M, DUOX2, NBPF10, NDUFB9,
TPT1, PPP1R15A, TNS1, DNAJB7, HGS, EPHB4, CPA1, TAS1R3, GAL3ST2, USF1, SPINT1, CHST5, GPR39, GUSB, CCR6, SLCO3A1, PATJ, DHDH, SOCS3, IP6K3, RBP1, RDX, PITRM1, PCBP4, TMEM8B,
RNASEH2A, ATG16L1, STARD7, CLIC5, UCP2, PUF60, HNRNPM, EPHA1, SMPD1, PNLIP, TMPRSS15, DSG2, PDX1, AQP3, ASCL2, MX2, TKT, SERPINB1, PAX4, ATP8B1, AKR1C2, RGPD1, P2RY2, CTSS, AKR1C4,
MST1, PLCG1, SYTL5, ACE2, DUOX1, SLC6A4, CBR3, CES1, CLDN5, POU2AF3, MT1X, PTP4A3, LGALS9, CXCL1, REPS1, TP53TG3, GATA5, CAPZA1, YBX3, AMD1, MIR26B, MAP7, RTEL1, SLC52A3, HMGA2,
ST3GAL4, ZDHHC1, CP, RAC2, PIK3R3, WNT1, MSN, MGAT3, TRPV5, TLR9, GSR, ODAD3, CDK15, ANAPC5, CD59, MARVELD3, DGCR8, SULT1C2, MAEL, ST6GALNAC1, NUCLEOLIN, ABCB4, FHL2, RNASET2, SLC30A4,
CIAPIN1, GLS2, NDUFA13, PGLYRP3, LTB4R, HSD17B6, EEF1A1, SFRP2, RETNLB, ROCK1P1, SLC15A4, MAP3K21, COLCA1, POU2AF2, NCAM1, NKX2-2, TUBA1A, SREBF1, TCN1, ARSH, NMT1, SNCG, STRADB, SAP30BP, LMNB1,
ACE, NOCT, AXL, STXBP2, AFAP1L2, INSR, MCRS1, ARL3, BTBD3, LPAR5, B2M, LAMB2, UFD1, APOA2, BRD8, GTSE1, SLC29A1, DIS3, GLS, RAB8A, TAGLN, ZDHHC9, POF1B, MT2A, CDK2AP1,
ANGPTL4, ATP2C1, GIPC2, ARHGDIB, RAB22A, IGF2R, SLC43A2, BBS9, PYGB, ADSL, PYGL, LYZ, FRMPD2, SUMO1, SLC5A1, PYGM, KLRK1, ADAM17, ISL1, ABCG1, LPAR4, SCNN1A, KDM3A, RNF26, PLA2G1B,
GSTM5, SELENOH, CNR1, TNC, PTTG1, CHI3L1, IMP3, PPIC, PLEKHG6, REG4, MIR27B, STON1, ADA, TNFRSF6B, SULT2A1, GATA4, NDRG1, MLKL, UBN1, ANXA4, DEFB1, NOTO, ADCY2, TNFRSF9, IPCEF1,
FLOT1, NEK2, NR0B2, DVL1, GCLC, IFNG, RAB6A, ABCB11, BIK, SEC23IP, CD46, UGT2B15, ATP2A3, CADM1, GPR162, HSF1, APRT, SMO, PTK6, RFC5, SCG5, RIPK3, POLI, FGFR4, VAMP3,
RRM2, HSP90AB1, E2F3, CA4, SLC5A5, SORT1, SLC22A8, HMX2, CMPK1, CASK, CLPP, GAA, SLC52A1, BCKDHB, LDLR, CDC20, ADAM19, RNASE1, ZNF148, CYP2C8, MIR214, CYP26A1, TAF12, SEMA4F, SLC6A1,
CAMK2N2, NKD1, HHIP, DEFA6, PTGDR, C3, IFT38, ACTN1, TPGS2, AKR1C3, SLC22A3, IRAK2, APOL6, NANOS1, UGCG, SCNN1G, ONECUT1, CALR, FAAH, PIK3CG, CD226, TXNDC17, OGT, KRT19, CALB1,
RAPGEF4, HSPA1A, PYCR1, ERVW-1, WNT2B, CAB39, TRIB3, CD34, MIR137, UGT2A3, RFLNA, GADD45B, COPS5, USP5, APOE, TRRAP, SDHAF2, QTRT1, RBMX, ABCC5, SCGB1D1, HDAC4, HSPA8, REL, NFE2L3,
MBL2, UBE2H, GRB2, SUFU, FHIT, CCNE1, ST3GAL2, SLC12A1, BRS3, KAT5, CLCA1, RGCC, KCNQ1, NKX2-3, PGM1, DTYMK, CENPF, SPOCK1, DNM2, SPP1, CHD5, RFC3, SFRP1, OSBPL1A, INSM1,
CD80, CD63, IL10, ACVR2A, RFC4, BRCA1, ST6GALNAC3, DDX53, NLRC4, SEPHS2, MRC2, ART1, MAGEB2, GZMB, SATB1, SFRP5, SDF4, TNFRSF1B, NDRG2, CORO2A, RAB2B, TDRD1, PSMA5, APOBEC1, PINX1,
RBCK1, KIF11, UPB1, MIR93, TANK, TEX2, CEP55, SGK1, DDX5, CTRL, CYP2F1, AGR2, PON2, ZFYVE9, ANGPT2, CHGB, ADRM1, PPP1R12A, ACO1, PTGES, P2RY4, ERN2, CTCF, SYNJ2BP, PIP,
SLC13A2, TCF12, ACACA, OMG, MYO9A, FAM13A, CCR1, SLC16A3, FUBP1, TRAK1, ITGA1, TNFRSF19, FGFR3, GINS4, TWIST1, P4HB, LDHA, MUTYH, CDH3, ID2, PAX6, MCM3, CTPS2, GUCA2B, TYR,
NPS, RELB, RIN1, MAGEA12, SRPK1, ABCA2, MED19, MPP3, SDC1, FARSB, CDKN2B, S100A10, MYO6, DAP, C1GALT1C1, PRDM2, PRNP, HTRA2, LTA4H, MAP3K1, AKT3, GAL3ST4, BEST4, GAL3ST3, CT45A1,
RAD50, PLP2, TRAF3, RCC1, NR2F6, ADCYAP1, NUBP1, NSL1, PRPS2, BNIP2, RBL2, ITGA3, SELENOW, CHMP2A, FGF18, ALG9, SLC29A2, GML, TRADD, COX6B1, RET, TFAP2A, GOLGA5, HNRNPK, MIR222,
CEACAM8, DDX6, ACKR3, UBR2, EIF5A, MYBL2, RALBP1, ZNF304, PCNP, APLP2, TCF7, DEAF1, CCNY, TPTE, RIPK2, NECTIN4, PSMB6, HLA-DRB5, RPL22, RAB25, CDC16, AR, HLA-C, SIGLEC11, TLCD5,
PF4V1, GAGE1, LMO7, RCCD1, ZBTB7A, TKTL1, AGFG1, NOTCH2NLA, BUB1, SETD1A, KHK, ABCA10, TPX2, IRAG2, MTO1, MARCKSL1, NPR2
